# ZSCAN21 (zinc finger and SCAN domain containing 21)

Organism: Homo sapiens
Source: ChEA3 tissue library, circulatory
Content: genes co-expressed with the factor in samples of this tissue

Co-expressed genes (300):
GPATCH3, MRGBP, UCK1, DNTTIP1, RNF220, BRMS1, THAP4, MIIP, ZNF408, DDX28, MRPL38, AXIN1, RALY, RPL19, UBE2J2, AAMP, KPTN, MRPL28, GFER, MRPS2, PPCDC, TRIP10, ARF5, KATNB1, SMARCB1,
CNPPD1, SMYD5, WRAP73, NELFB, GPX4, ZNF263, PES1, CDC34, DEF8, YJU2, MAF1, ZNF511, COQ9, RNF25, ADRM1, TAF6L, SLC4A2, TARBP2, GPKOW, GRK6, SSNA1, MCAT, CCDC22, ADPRS, DGCR6L,
FBXO17, MRPS34, PUF60, WDR45B, GNL1, FPGS, ATXN7L2, RPUSD1, UBAC1, TMEM222, WASH7P, RASSF7, HRAS, ESS2, PRKRIP1, BSG, ECHS1, TBCB, SPOUT1, RPS2, PEX10, PRPF6, NDUFB11, RBM42, EMC9,
CCHCR1, DECR2, UQCRC1, CNTROB, NOC4L, EIF3C, PHC2, ENKD1, EXOC3, ZNF768, TEAD4, SLC66A1, POLR2E, SLX9, RPL8, IDH3B, MRPL49, MYG1, CEP131, TRAP1, RCE1, ENTR1, POLDIP2, TSNARE1, SART1,
IRAK1, SLC25A39, TUFM, PEX14, HINT2, OVCA2, RAC3, DDX54, KTI12, STK11IP, E4F1, AURKAIP1, SDHAF1, ERI3, ZNF335, WDR46, CPSF4, SPATA2L, DDX56, ZNF446, CD2BP2, PIERCE1, PTGES2, U2AF2, ARHGAP39,
DPH2, DHX16, MRM3, EIF3G, MRPL11, MAIP1, CCDC137, ACTR5, SLC39A1, ACD, OGFR, KAT5, MTX1, CHMP1A, TRAF4, NT5C3B, SIRT4, MRPL37, ZNF777, CCNQ, NDUFV1, PRR22, INO80E, DCTN2, CYREN,
TMUB1, PSCA, C1orf35, ETNK2, TNIP2, NSMF, FKBPL, ALKBH2, UCKL1, TEX264, SGF29, C19orf48P, WASH3P, INTS11, DYNC2I2, C8orf58, DHX34, SPINDOC, PDCD2L, CXXC1, ATG4B, SMG5, ZGPAT, BOP1, C1orf159,
TMCO4, CYC1, OTUD5, GNB2, DOHH, TAF6, REXO4, PRMT1, HDAC3, PTPA, POMGNT2, FSD1, EEF1D, PPP1R16A, DNAJB12, RNF126, TSPAN17, NOL12, SIRT6, PSMD4, GPS1, CCDC17, SNRPB, PFN1, TOP1MT,
MRPL9, PRELID1, LRFN4, LRRC46, RPS10, SLC16A5, PSMB7, NUDT2, FAHD2CP, ADISSP, COMTD1, TMEM102, ELAC2, TTC9B, EIF6, BCL7B, PHB1, HSPBP1, DKKL1, MRPL4, TCF25, PPP5C, CLTA, NME2, FO538757.1,
F12, AUP1, PIN1, PMF1, YDJC, TRMT61A, SNF8, RPUSD3, SAC3D1, CD320, COMMD9, FAM174C, VARS2, ASB13, ZNF787, MAPK11, NABP2, PSMD3, PLEKHM2, DDX19B, SIRT7, MACROD1, TAB1, BCL2L12, ZBTB48,
SGTA, PXMP2, EOLA2, MAP2K2, CNIH2, ZNF282, RRP9, PHB2, PAFAH1B3, ZNF593, WDR5, ROPN1L, SPSB2, ATP6V0E2, RPS19BP1, EIF3B, PISD, ZDHHC12, AIMP2, NADK, TPRN, SURF1, UNC119, CDK3, GPRIN1,
RRP1, RTF2, PRPF31, SPR, ECE2, RBM38, PEX16, NOC2L, LRRC14, PPP1CA, RHBDD2, SLC61A1, TRIM28, ATAD3A, DRC4, CLUH, PAQR6, RIBC1, MRPL12, DRG2, GLTPD2, EIF3D, SNX8, MECR, SLC66A2
